Organism: Homo sapiens
Source: DSigDB
Evidence: approved drug, PubChem bioassay activity

Targets (2):
- DPP4 (dipeptidyl peptidase 4)
- TDP1 (tyrosyl-DNA phosphodiesterase 1): Potency 1.8356 uM; Potency 2.9093 uM

Compound: valacyclovir
